protein-lipid complex assembly
Gallus gallus, Gene Ontology annotations

The aggregation, arrangement and bonding together of proteins and lipids to form a protein-lipid complex.

Identifier: GO:0065005
Parent terms: is a protein-containing complex assembly; is a protein-lipid complex organization
Child terms with annotated genes: plasma lipoprotein particle assembly (5); lipid tube assembly (1)
Aspect: biological process
Evidence codes: IEA electronic annotation

Genes annotated directly (1):
- APOA4 (apolipoprotein A4): involved in, IEA

Further genes annotated to more specific terms (6):
- ACSL3 (acyl-CoA synthetase long chain family member 3)
- BIN1 (bridging integrator 1)
- LPCAT3 (lysophosphatidylcholine acyltransferase 3)
- APOA1 (apolipoprotein AI)
- APOB (apolipoprotein B)
- ABCA1 (ATP binding cassette subfamily A member 1)
